Organism: Gallus gallus
Source: Gene Ontology annotations
Aspect: cellular component
Further genes annotated only to more specific terms: 602
Evidence codes: IBA biological aspect of ancestor; IDA direct assay; IEA electronic annotation; ISS sequence or structural similarity

Genes annotated directly (12):
- EN2 (engrailed homeobox 2): located in, IDA PMID:16267555
- DTNBP1 (dystrobrevin binding protein 1): is active in, IBA | located in, IEA; ISS
- TENM2 (teneurin transmembrane protein 2): is active in, IBA | located in, ISS
- ADCYAP1 (adenylate cyclase activating polypeptide 1): is active in, IBA | located in, IDA (part of medial septal nucleus; part of lateral septal nucleus; part of intermediate periventricular nucleus; part of ventromedial nucleus of hypothalamus) PMID:9629189
- GRIN2B (glutamate ionotropic receptor NMDA type subunit 2B): located in, ISS
- HCRT (hypocretin neuropeptide precursor): located in, IDA (part of hypothalamus; part of preoptic area; part of supraoptic nucleus; part of suprachiasmatic nucleus; part of lateral hypothalamic area) PMID:23548597
- STMN2 (stathmin 2): is active in, IBA | located in, ISS; IEA
- VIP (vasoactive intestinal peptide): is active in, IBA | located in, IDA (part of medial septal nucleus; part of lateral septal nucleus; part of supraoptic nucleus; part of ventromedial nucleus of hypothalamus; part of suprachiasmatic nucleus) PMID:9629189
- VAMP7 (vesicle associated membrane protein 7): located in, ISS
- CRABP1 (cellular retinoic acid binding protein 1): located in, IDA (part of superior colliculus) PMID:17706616
- SV2A (synaptic vesicle glycoprotein 2A): is active in, IBA; IEA
- CDH2 (cadherin 2): is active in, IBA | located in, IDA (part of neuroplacodal cell) PMID:19934013

Genes annotated directly: is active in, IBA (66):
- A0A8V0YJG8
- A0A8V0ZZG3
- ANK1 (ankyrin 1)
- BBS7 (Bardet-Biedl syndrome 7)
- CACNA1B (calcium voltage-gated channel subunit alpha1 B)
- CACNA1F (calcium voltage-gated channel subunit alpha1 F)
- CACNA1G (calcium voltage-gated channel subunit alpha1 G)
- CACNA1S (calcium voltage-gated channel subunit alpha1 S)
- CADM1 (cell adhesion molecule 1)
- CHAT (choline O-acetyltransferase)
- CNTN5 (contactin 5)
- CPEB1 (cytoplasmic polyadenylation element binding protein 1)
- CPEB2 (cytoplasmic polyadenylation element binding protein 2)
- CPEB4 (cytoplasmic polyadenylation element binding protein 4)
- CRHR1 (corticotropin releasing hormone receptor 1)
- CYFIP2 (cytoplasmic FMR1 interacting protein 2)
- FXR1 (FMR1 autosomal homolog 1)
- GIT1 (G protein-coupled receptor kinase interacting ArfGAP 1)
- GPR1 (G protein-coupled receptor 1)
- GPR149 (G protein-coupled receptor 149)
- GRIN1 (glutamate ionotropic receptor NMDA type subunit 1)
- IFT20 (intraflagellar transport 20)
- IGSF9 (immunoglobulin superfamily member 9)
- INPP5B (inositol polyphosphate-5-phosphatase B)
- INPP5J (inositol polyphosphate-5-phosphatase J)
- KCNN1 (potassium calcium-activated channel subfamily N member 1)
- KCNN2 (potassium calcium-activated channel subfamily N member 2)
- KCNN3 (potassium calcium-activated channel subfamily N member 3)
- LIMK1 (LIM domain kinase 1)
- LOC112533511 (sodium-dependent serotonin transporter-like)
- MCHR1 (melanin-concentrating hormone receptor 1)
- NAPEPLD (N-acyl phosphatidylethanolamine phospholipase D)
- NPBWR1 (neuropeptides B and W receptor 1)
- NPBWR2 (neuropeptides B and W receptor 2)
- NPY1R (neuropeptide Y receptor Y1)
- NPY4R2 (neuropeptide Y receptor Y4-2)
- NRCAM (neuronal cell adhesion molecule)
- NRSN2 (neurensin 2)
- OCRL (OCRL, inositol polyphosphate-5-phosphatase)
- OPRD1 (opioid receptor delta 1)
- OPRK1 (opioid receptor kappa 1)
- OPRL1 (opioid related nociceptin receptor 1)
- PCSK1 (proprotein convertase subtilisin/kexin type 1)
- PCSK2 (proprotein convertase subtilisin/kexin type 2)
- PICK1 (protein interacting with PRKCA 1)
- PRLHR (prolactin releasing hormone receptor)
- PTGS1 (prostaglandin-endoperoxide synthase 1 (prostaglandin G/H synthase and cyclooxygenase))
- PTGS2 (prostaglandin-endoperoxide synthase 2)
- RELN (reelin)
- RGS6 (regulator of G protein signaling 6)
- RGS7 (regulator of G protein signaling 7)
- RGS7BP (regulator of G-protein signaling 7 binding protein)
- RGS9 (regulator of G-protein signaling 9)
- RGS9BP (regulator of G-protein signaling 9 binding protein)
- RIC3 (RIC3 acetylcholine receptor chaperone)
- RPH3A (rabphilin 3A)
- RTN1 (reticulon 1)
- SSTR3 (somatostatin receptor 3)
- SSTR5 (somatostatin receptor 5)
- STAU2 (staufen double-stranded RNA binding protein 2)
- STMN1 (stathmin 1)
- STMN3 (stathmin 3)
- STMN4 (stathmin 4)
- TENM1 (teneurin transmembrane protein 1)
- TMIGD1 (transmembrane and immunoglobulin domain containing 1)
- TPH1 (tryptophan hydroxylase 1)

Genes annotated directly: located in, IEA (80):
NOTCH2, BCL11B, PTPRS, TNN, ANKS1A, GRM3, DCX, GRIN3A, MPST, FRMD7, ATP13A2, VPS35, SLC12A2, RAB39B, RAP1GAP2, GLRA1, CDK5R1, SLC1A3, PARK2, DBN1, KCTD12, DIP2A, APP, MYH10, EPHA8,
PSEN1, BRAF, ATF4, GPR158, MAP7D2, SYT11, UFL1, RAB21, GHSR, GRP, SNAP25, CNTN2, NEU4, POU4F1, VIM, PLPPR1, NCDN, DVL1, LRRK2, FAT3, HOMER1, DIP2B, MACO1, GRM1, PI4K2A,
MAPK8IP1, WDR47, MYO10, A0A8V0XW03, SLC32A1, ATP7A, NF2, TRPV1, SLC30A3, UPF3A, TSGA10, PNLIPRP1, TH, LOC107050879, ACOT7, SYT4, GNA12, PARK7, KIF5B, CLSTN1, CDC42, CIB1, FGF13, STX1A, SLC4A8,
MAP2, GPR179, NEFL, CNR2, APLP2

Genes annotated directly: is active in, IBA | located in, IEA (15):
- ANKRD27 (ankyrin repeat domain 27)
- C9orf72 (C9orf72-SMCR8 complex subunit homolog)
- CPEB3 (cytoplasmic polyadenylation element binding protein 3)
- CYFIP1 (cytoplasmic FMR1 interacting protein 1)
- DLG1 (discs large MAGUK scaffold protein 1)
- DLG2 (discs large MAGUK scaffold protein 2)
- DLG3 (discs large MAGUK scaffold protein 3)
- FAM107A (family with sequence similarity 107 member A)
- FMR1 (Fragile X messenger ribonucleoprotein 1)
- INPP5K (inositol polyphosphate-5-phosphatase K)
- KLHL14 (kelch like family member 14)
- SLC12A5 (solute carrier family 12 (potassium/chloride transporter), member 5)
- SLC6A4 (solute carrier family 6 member 4)
- STAU1 (staufen double-stranded RNA binding protein 1)
- TPH2 (tryptophan hydroxylase 2)

Genes annotated directly: is active in, IEA (5):
- VPS13A (vacuolar protein sorting 13 homolog A)
- CD2AP (CD2 associated protein)
- NPR2 (natriuretic peptide receptor 2)
- KCNQ1 (potassium voltage-gated channel subfamily Q member 1)
- AP3B2 (adaptor related protein complex 3 beta 2 subunit)

GO term: neuron projection
A prolongation or process extending from a nerve cell, e.g. an axon or dendrite.
Identifier: GO:0043005
Synonyms: neuron process; neuron protrusion; neuronal cell projection
Parent terms: is a plasma membrane bounded cell projection
Child terms with annotated genes: axon (353); dendrite (309); stereocilium (39); neuron projection membrane (30); neuron projection terminus (55); neuron spine (79); rod spherule (1); kinocilium (8); cell body fiber (3); dendritic tree (310); Lewy neurite (1); photoreceptor cell cilium (80); neuron projection cytoplasm (45); proximal neuron projection (1)
